Transcription factor: ZNF569 (zinc finger protein 569)
Species: Homo sapiens
Database: ChEA3 tissue library, lymphatic
Content: genes co-expressed with the factor in samples of this tissue

Co-expressed genes (300):
C5orf34, SMIM26, PHF24, RAD52, ZBTB35, ATP2C2, C3orf38, NSUN6, FXYD6-FXYD2, ZMYND10, ORC3, DBH, TMEM18, CNOT10, CCDC146, DIS3L, ZNF410, LRIF1, YPEL4, TRIM63, TEN1, XIRP2, TMEM258, ZKSCAN7, TFAP2E,
LARP7, CWC15, FAM161B, RP11-195F19.5, HDX, C14orf93, RP4-777O23.3, ZNF605, PARP16, TMEM87A, MRPL46, TMEM209, RAD17, GRAMD2B, ABRAXAS1, RP11-434D12.1, ERVK3-1, DPH5, TTC5, CACNB2, FAM91A3P, PCBP2, APIP, IQCC, DIS3L2,
NRAP, ERCC4, NDUFV2, MIER3, WDR89, OBI1, FAM204A, WDR70, PIP4P2, KLC2, ZNF345, ZNF544, MYL6B, ZCCHC17, KIZ, WDR24, RBM4B, DYRK4, IFT70B, SASS6, STPG4, RPS6KB2, FMO2, ARMH4, AP000304.12,
UMAD1, ZNF586, ZNF140, RBM19, PRPF31, ANO5, VIPR2, DUS2, RRN3P3, ZNF718, L3MBTL2, OIP5, ZNF415, ZNF717, TG, ZNF512, SLC2A4, EIF4ENIF1, ZFP30, MLLT11, SPDYE1, ST13P15, CASP8AP2, ZNF550, FAM110A,
TET1, ANOS2P, RP1-274L7.4, RNF2, ZNF337, RP11-475I24.9, RP11-15H20.8, CTC-459F4.6, CHTOP, SLC25A24P1, CELF6, SMIM8, RP11-248C1.3, STX18, KRABD4, PRPF18, PIGBOS1, DCP1A, TMF1, ERCC8, CH17-270A2.2, SGO1, LRRC37A6P, PARG, TANGO6,
NHEJ1, RP11-206L10.8, ZNF154, MRPS31P4, BMS1P2, RP11-1023L17.1, ADAM6, XX-CR54.1, LINC00680, GS1-124K5.8, HAUS2, RP11-204M4.2, RP11-77K12.5, MNAT1, BMS1P7, KIAA1614, UBE2Q2P11, UBE2Q2P1, PARGP1, GHRL, GFOD3P, RP11-192I24.1, RP11-27I1.4, BEND3P1, SAPCD1,
IDSP1, ANKRD18EP, SHQ1, PRR4, RP11-478C6.2, NEURL4, GOLGA8M, ZNF596, TEX21P, AC006116.20, CSNK1G1, ULK4, EEF1DP2, NOS2, OSGEPL1, PRIM2, RPL23AP53, UBE2Q2P2, RP3-465N24.5, GALNT11, RP11-343C2.9, CREB1, CHMP4A, ESRRAP2, HAUS5,
RP11-69A21.2, RP11-453E17.3, CHFR, SUGT1, SPDYE18, CBY1, PFN1P8, ERICH6, GNRHR, POLR1H, OR7E126P, RP11-686G8.1, CCDC86, CCDC180, RP11-451G4.2, NOL12, SMURF2P1, AC092835.2, RP11-643G16.4, AKAP17BP, SLC25A1P5, RP11-98J23.2, ROCK1, RP11-111F5.5, STARD5,
BMS1P4, FAM238A, WEE2, CCDC179, BAHD1, CTD-2547E10.6, XXBAC-B33L19.15, PGAM2, BRD3OS, MYOT, MIPEPP3, CTD-2313N18.7, PCBP3, EIF2B2, RIOX1, ZNF137P, ZNF135, ZNF765, RP11-128B16.5, RPSAP41, RP11-89K11.1, CROCCP2, WASHC2FP, THAP9, ENPP7P1,
GUSBP1, AC093642.5, PEX1, RP11-508N22.9, ZNF518A, RP5-1065J22.4, RP11-33B1.1, MRPS31P5, RP11-466F5.6, MED8, KRT8P39, RP11-286N22.8, CDIPTOSP, AC068279.3, TRIM17, C21orf91, ATXN7L3B, RP4-533D7.3, ALG1L2, RP11-159D12.5, ATE1OSP, CAPN3, ZNF232, WASHC2EP, ZFP37,
AC007228.8, NCOR1, RP11-885B4.2, LRRC37BP1, RP11-513O17.1, SNAPC5, SMG1P6, FADD, DEFB109B, AL450992.6, LA16C-60H5.7, LIAT1, ANKRD18CP, AC130709.1, RP11-346J10.2, CTC-457E21.10, RP11-252A24.2, LRRC77P, TTC36, RP3-370M22.8, KIF27, HEATR4, PGBD4P3, FAM86HP, NBPF5P,
RP11-73B2.6, RP11-106M3.2, MDP1, TDH, C10orf143, RNASE11, HMGB3P20, RP3-461F17.3, AC131097.4, DET1, WDTC1, RP11-123K3.4, AP002884.2, POLR1HASP, RP3-511B24.5, BBOF1, RP11-301M17.1, RP1-302G2.5, ANTXRL, SVIL2P, SPTLC1P1, PFN1P4, SMIM2, RP11-303G3.6, HCG22
